Organism: Homo sapiens
Source: Probes & Drugs

Targets (10):
- PIK3R5 (phosphoinositide-3-kinase regulatory subunit 5): inhibitor; drug target
- MTOR (mechanistic target of rapamycin kinase): biochemical pActivity 6.43
- PIK3R2 (phosphoinositide-3-kinase regulatory subunit 2): inhibitor; drug target
- PIK3C2B (phosphatidylinositol-4-phosphate 3-kinase catalytic subunit type 2 beta): biochemical pActivity 6.75
- PIK3R3 (phosphoinositide-3-kinase regulatory subunit 3): inhibitor; drug target
- PIK3CA (phosphatidylinositol-4,5-bisphosphate 3-kinase catalytic subunit alpha): inhibitor; biochemical pActivity 7.8; cellular pActivity 7.5
- PIK3R1 (phosphoinositide-3-kinase regulatory subunit 1): biochemical pActivity 8.3; cellular pActivity 7.3
- PIK3CB (phosphatidylinositol-4,5-bisphosphate 3-kinase catalytic subunit beta): inhibitor; biochemical pActivity 7.56; cellular pActivity 8.22
- PIK3CG (phosphatidylinositol-4,5-bisphosphate 3-kinase catalytic subunit gamma): inhibitor, modulator; biochemical pActivity 7.3; cellular pActivity 7.42
- PIK3CD (phosphatidylinositol-4,5-bisphosphate 3-kinase catalytic subunit delta): inhibitor; biochemical pActivity 8.26; cellular pActivity 8.22

Compound: ZSTK-474
